Anal atresia
Homo sapiens, Human Phenotype Ontology gene annotations

Congenital absence of the anus, i.e., the opening at the bottom end of the intestinal tract.

Identifier: HP:0002023
Synonyms: Absent anus
Parent terms: is a Abnormal anus morphology

Genes with this phenotype in their diseases (139):
- VANGL1 (VANGL planar cell polarity protein 1): Caudal regression syndrome (ORPHA:3027, frequent)
- BCOR (BCL6 corepressor): microphthalmia, syndromic 1 (OMIM:309800)
- RFWD3 (ring finger and WD repeat domain 3): Fanconi anemia (ORPHA:84, occasional)
- SPINT2 (serine peptidase inhibitor, Kunitz type 2): congenital secretory sodium diarrhea 3 (OMIM:270420, 2/16)
- FANCL (FA complementation group L): Fanconi anemia (ORPHA:84, occasional); Fanconi anemia complementation group L (OMIM:614083, 1/3)
- MYCN (MYCN proto-oncogene, bHLH transcription factor): Feingold syndrome type 1 (ORPHA:391641, very rare)
- TWIST1 (twist family bHLH transcription factor 1): Sweeney-Cox syndrome (OMIM:617746, 1/2)
- XRCC2 (X-ray repair cross complementing 2): Fanconi anemia (ORPHA:84, occasional)
- UBE2T (ubiquitin conjugating enzyme E2 T): Fanconi anemia (ORPHA:84, occasional)
- FAAP100 (FA core complex associated protein 100): Fanconi anemia complementation group X (OMIM:621258, 2/3); Fanconi anemia (ORPHA:84, occasional)
- WASHC5 (WASH complex subunit 5): Ritscher-Schinzel syndrome 1 (OMIM:220210); 3C syndrome (ORPHA:7, occasional)
- GP1BB (glycoprotein Ib platelet subunit beta): 22q11.2 deletion syndrome (ORPHA:567, occasional)
- POMT1 (protein O-mannosyltransferase 1): muscular dystrophy-dystroglycanopathy (congenital with brain and eye anomalies), type A1 (OMIM:236670)
- UPB1 (beta-ureidopropionase 1): beta-ureidopropionase deficiency (OMIM:613161)
- AMOTL1 (angiomotin like 1): craniofaciocardiohepatic syndrome (OMIM:621192, 1/1)
- NAA10 (N-alpha-acetyltransferase 10, NatA catalytic subunit): microphthalmia, syndromic 1 (OMIM:309800)
- CHRM3 (cholinergic receptor muscarinic 3): Prune belly syndrome (ORPHA:2970, occasional); prune belly syndrome (OMIM:100100)
- PIGO (phosphatidylinositol glycan anchor biosynthesis class O): hyperphosphatasia with impaired intellectual development syndrome 2 (OMIM:614749, 1/3)
- THOC6 (THO complex subunit 6): THOC6-related developmental delay-microcephaly-facial dysmorphism syndrome (ORPHA:363444, occasional)
- NDUFB11 (NADH:ubiquinone oxidoreductase subunit B11): linear skin defects with multiple congenital anomalies 1 (OMIM:309801)
- FREM2 (FRAS1 related extracellular matrix 2): Fraser syndrome (ORPHA:2052, frequent); Fraser syndrome 2 (OMIM:617666, 1/4)
- PQBP1 (polyglutamine binding protein 1): X-linked intellectual disability, Sutherland-Haan type (ORPHA:93950, occasional); Renpenning syndrome (OMIM:309500, 3/49)
- GDF3 (growth differentiation factor 3): Isolated Klippel-Feil syndrome (ORPHA:2345, occasional)
- DACT1 (dishevelled binding antagonist of beta catenin 1): Townes-Brocks syndrome 2 (OMIM:617466, 2/6); Townes-Brocks syndrome (ORPHA:857, very frequent); Craniorachischisis (ORPHA:63260, occasional)
- B3GLCT (beta 3-glucosyltransferase): Peters plus syndrome (ORPHA:709, occasional)
- DYNC2H1 (dynein cytoplasmic 2 heavy chain 1): Short rib-polydactyly syndrome, Verma-Naumoff type (ORPHA:93271, occasional); asphyxiating thoracic dystrophy 3 (OMIM:613091, occasional)
- EMC1 (ER membrane protein complex subunit 1): cerebellar atrophy, visual impairment, and psychomotor retardation; (OMIM:616875); Global developmental delay-visual anomalies-progressive cerebellar atrophy-truncal hypotonia syndrome (ORPHA:480898, occasional)
- POMT2 (protein O-mannosyltransferase 2): muscular dystrophy-dystroglycanopathy (congenital with brain and eye anomalies), type A1 (OMIM:236670)
- FKRP (fukutin related protein): muscular dystrophy-dystroglycanopathy (congenital with brain and eye anomalies), type A1 (OMIM:236670)
- DCHS1 (dachsous cadherin-related 1): van Maldergem syndrome 1 (OMIM:601390)
- UFD1 (ubiquitin recognition factor in ER associated degradation 1): 22q11.2 deletion syndrome (ORPHA:567, occasional)
- PAN2 (poly(A) specific ribonuclease subunit PAN2): developmental delay with variable cardiac and renal congenital anomalies and dysmorphic facies (OMIM:621384, 1/1)
- RAD51 (RAD51 recombinase): Fanconi anemia (ORPHA:84, occasional); Fanconi anemia complementation group R (OMIM:617244, 1/1)
- CCDC22 (CCC complex scaffolding subunit CCDC22): 3C syndrome (ORPHA:7, occasional)
- CHD7 (chromodomain helicase DNA binding protein 7): CHARGE syndrome (OMIM:214800)
- EHMT1 (euchromatic histone lysine methyltransferase 1): Kleefstra syndrome due to a point mutation (ORPHA:261652, very rare)
- FUZ (fuzzy planar cell polarity protein): Caudal regression syndrome (ORPHA:3027, frequent)
- UBR1 (ubiquitin protein ligase E3 component n-recognin 1): Johanson-Blizzard syndrome (OMIM:243800, 1/1); Johanson-Blizzard syndrome (ORPHA:2315, frequent)
- FANCB (FA complementation group B): VACTERL with hydrocephalus (ORPHA:3412, very frequent); Fanconi anemia (ORPHA:84, occasional)
- FANCM (FA complementation group M): Fanconi anemia (ORPHA:84, occasional)
- WBP4 (WW domain binding protein 4): NEURODEVELOPMENTAL DISORDER WITH HYPOTONIA, FEEDING DIFFICULTIES, FACIAL DYSMORPHISM, AND BRAIN ABNORMALITIES (OMIM:620852, 1/10)
- RNU12 (RNA, U12 small nuclear): craniosynostosis-anal anomalies-porokeratosis syndrome (OMIM:603116, 7/7); Craniosynostosis-anal anomalies-porokeratosis syndrome (ORPHA:85199, very frequent)
- DPYS (dihydropyrimidinase): dihydropyrimidinuria (OMIM:222748)
- GRIP1 (glutamate receptor interacting protein 1): Fraser syndrome (ORPHA:2052, frequent)
- KMT2D (lysine methyltransferase 2D): Kabuki syndrome 1 (OMIM:147920, 1/6)
- TBC1D23 (TBC1 domain family member 23): pontocerebellar hypoplasia, type 11 (OMIM:617695, 1/7)
- BRCA1 (BRCA1 DNA repair associated): Fanconi anemia (ORPHA:84, occasional)
- FANCA (FA complementation group A): Fanconi anemia (ORPHA:84, occasional)
- CCNQ (cyclin Q): syndactyly-telecanthus-anogenital and renal malformations syndrome (OMIM:300707, 7/7); Syndactyly-telecanthus-anogenital and renal malformations syndrome (ORPHA:140952, very frequent)
- MAD2L2 (mitotic arrest deficient 2 like 2): Fanconi anemia (ORPHA:84, occasional)
- LARGE1 (LARGE xylosyl- and glucuronyltransferase 1): muscular dystrophy-dystroglycanopathy (congenital with brain and eye anomalies), type A1 (OMIM:236670)
- MKS1 (MKS transition zone complex subunit 1): Meckel syndrome, type 1 (OMIM:249000)
- RSPO2 (R-spondin 2): Tetraamelia-multiple malformations syndrome (ORPHA:3301, frequent)
- DYNC2I2 (dynein 2 intermediate chain 2): Short rib-polydactyly syndrome, Verma-Naumoff type (ORPHA:93271, occasional)
- RAB34 (RAB34, member RAS oncogene family): orofaciodigital syndrome 20 (OMIM:620718, 2/4)
- HCCS (holocytochrome c synthase): linear skin defects with multiple congenital anomalies 1 (OMIM:309801)
- TWIST2 (twist family bHLH transcription factor 2): focal facial dermal dysplasia type III (OMIM:227260, 2/3); Focal facial dermal dysplasia type III (ORPHA:1807, frequent)
- WNT3 (Wnt family member 3): Tetraamelia-multiple malformations syndrome (ORPHA:3301, frequent); tetraamelia syndrome 1 (OMIM:273395, 1/3)
- USP9X (ubiquitin specific peptidase 9 X-linked): X-linked female restricted facial dysmorphism-short stature-choanal atresia-intellectual disability (ORPHA:480880, frequent); intellectual developmental disorder, X-linked 99, syndromic, female-restricted (OMIM:300968, 9/17)
- GPC3 (glypican 3): Simpson-Golabi-Behmel syndrome type 1 (OMIM:312870, 1/1)
- CAPN15 (calpain 15): oculogastrointestinal-neurodevelopmental syndrome (OMIM:619318, 2/5)
- AMER1 (APC membrane recruitment protein 1): osteopathia striata with cranial sclerosis (OMIM:300373, very rare)
- ABL1 (ABL proto-oncogene 1, non-receptor tyrosine kinase): congenital heart defects and skeletal malformations syndrome (OMIM:617602, 1/6)
- TCTN3 (tectonic family member 3): Orofaciodigital syndrome type 4 (ORPHA:2753, occasional)
- RIPK4 (receptor interacting serine/threonine kinase 4): Bartsocas-Papas syndrome 1 (OMIM:263650, 1/1)
- MID1 (midline 1): X-linked Opitz G/BBB syndrome (OMIM:300000); Opitz GBBB syndrome (ORPHA:2745, occasional)
- RREB1 (ras responsive element binding protein 1): 22q11.2 deletion syndrome (ORPHA:567, occasional)
- MNX1 (motor neuron and pancreas homeobox 1): Currarino syndrome (ORPHA:1552, frequent); Currarino triad (OMIM:176450)
- FOXF1 (forkhead box F1): alveolar capillary dysplasia with misalignment of pulmonary veins (OMIM:265380, 3/37); Congenital alveolar capillary dysplasia (ORPHA:210122, occasional)
- COMT (catechol-O-methyltransferase): 22q11.2 deletion syndrome (ORPHA:567, occasional)
- RECQL4 (RecQ like helicase 4): Baller-Gerold syndrome (ORPHA:1225, occasional); Baller-Gerold syndrome (OMIM:218600)
- KAT6B (lysine acetyltransferase 6B): genitopatellar syndrome (OMIM:606170, 1/19)
- NIPBL (NIPBL cohesin loading factor): Cornelia de Lange syndrome 1 (OMIM:122470, 1/2)
- COX7B (cytochrome c oxidase subunit 7B): linear skin defects with multiple congenital anomalies 1 (OMIM:309801)
- GLI3 (GLI family zinc finger 3): Pallister-Hall syndrome (ORPHA:672, frequent); Pallister-Hall syndrome (OMIM:146510, 9/20)
- GDF6 (growth differentiation factor 6): Isolated Klippel-Feil syndrome (ORPHA:2345, occasional)
- PIGN (phosphatidylinositol glycan anchor biosynthesis class N): Fryns syndrome (ORPHA:2059, occasional); Multiple congenital anomalies-hypotonia-seizures syndrome (ORPHA:280633, occasional); multiple congenital anomalies-hypotonia-seizures syndrome 1 (OMIM:614080)
- FANCF (FA complementation group F): Fanconi anemia (ORPHA:84, occasional)
- INTU (inturned planar cell polarity protein): short-rib thoracic dysplasia 20 with polydactyly (OMIM:617925, 2/2)
- KMT2C (lysine methyltransferase 2C): Kleefstra syndrome due to a point mutation (ORPHA:261652, very rare)
- CTNND1 (catenin delta 1): Blepharo-cheilo-odontic syndrome (ORPHA:1997, occasional)
- MED16 (mediator complex subunit 16): Guillouet-Gordon syndrome (OMIM:621220, 3/3)
- CDH1 (cadherin 1): blepharocheilodontic syndrome 1 (OMIM:119580, 2/8); Blepharo-cheilo-odontic syndrome (ORPHA:1997, occasional)
- CDC45 (cell division cycle 45): Meier-Gorlin syndrome 7 (OMIM:617063, 1/15)
- MAMLD1 (mastermind like domain containing 1): Non-syndromic posterior hypospadias (ORPHA:95706, occasional)
- SLX4 (SLX4 structure-specific endonuclease subunit): Fanconi anemia (ORPHA:84, occasional)
- BRIP1 (BRCA1 interacting DNA helicase 1): Fanconi anemia (ORPHA:84, occasional)
- MEOX1 (mesenchyme homeobox 1): Isolated Klippel-Feil syndrome (ORPHA:2345, occasional)
- FANCD2 (FA complementation group D2): Fanconi anemia (ORPHA:84, occasional)
- TBX1 (T-box transcription factor 1): 22q11.2 deletion syndrome (ORPHA:567, occasional)
- NBN (nibrin): Nijmegen breakage syndrome (OMIM:251260); Nijmegen breakage syndrome (ORPHA:647, very frequent)
- SEC24C (SEC24 homolog C, COPII component): 22q11.2 deletion syndrome (ORPHA:567, occasional)
- SALL1 (spalt like transcription factor 1): Townes-Brocks syndrome 1 (OMIM:107480, 105/158); Townes-Brocks syndrome (ORPHA:857, very frequent)
- IFT80 (intraflagellar transport 80): Short rib-polydactyly syndrome, Verma-Naumoff type (ORPHA:93271, occasional)
- FANCC (FA complementation group C): Fanconi anemia (ORPHA:84, occasional)
- PITX2 (paired like homeodomain 2): Axenfeld-Rieger syndrome type 1 (OMIM:180500)
- FANCG (FA complementation group G): Fanconi anemia (ORPHA:84, occasional)
- WNT7A (Wnt family member 7A): Phocomelia, Schinzel type (ORPHA:2879, occasional)
- SALL4 (spalt like transcription factor 4): Duane-radial ray syndrome (OMIM:607323); IVIC syndrome (ORPHA:2307, occasional); IVIC syndrome (OMIM:147750, 3/26)
- FANCE (FA complementation group E): Fanconi anemia (ORPHA:84, occasional)
- VPS35L (VPS35 endosomal protein sorting factor like): 3C syndrome (ORPHA:7, occasional)
- EXTL3 (exostosin like glycosyltransferase 3): immunoskeletal dysplasia with neurodevelopmental abnormalities (OMIM:617425, 3/12)
- CACHD1 (cache domain containing 1): Davis-Wells syndrome (OMIM:621566, 1/6)
- RAD51C (RAD51 paralog C): Fanconi anemia (ORPHA:84, occasional); Fanconi anemia complementation group O (OMIM:613390, 2/2)
- HPS6 (HPS6 biogenesis of lysosomal organelles complex 2 subunit 3): Hermansky-Pudlak syndrome 6 (OMIM:614075, 1/4)
- ARVCF (ARVCF delta catenin family member): 22q11.2 deletion syndrome (ORPHA:567, occasional)
- ALDH3A2 (aldehyde dehydrogenase 3 family member A2): Sjögren-Larsson syndrome (ORPHA:816, very rare)
- FANCI (FA complementation group I): Fanconi anemia (ORPHA:84, occasional)
- CEP120 (centrosomal protein 120): short-rib thoracic dysplasia 13 with or without polydactyly (OMIM:616300)
- PPP2R3C (protein phosphatase 2 regulatory subunit B''gamma): gonadal dysgenesis, dysmorphic facies, retinal dystrophy, and myopathy (OMIM:618419, 1/4)
- SIN3A (SIN3 transcription regulator family member A): 15q24 microdeletion syndrome (ORPHA:94065, occasional)
- MED12 (mediator complex subunit 12): FG syndrome type 1 (ORPHA:93932, occasional); FG syndrome 1 (OMIM:305450, 4/5); Hardikar syndrome (ORPHA:1415, occasional)
- KIF7 (kinesin family member 7): acrocallosal syndrome (OMIM:200990)
- FRAS1 (Fraser extracellular matrix complex subunit 1): Fraser syndrome (ORPHA:2052, frequent)
- AR (androgen receptor): Non-syndromic posterior hypospadias (ORPHA:95706, occasional)
- TBX4 (T-box transcription factor 4): Tetraamelia-multiple malformations syndrome (ORPHA:3301, frequent)
- FKTN (fukutin): muscular dystrophy-dystroglycanopathy (congenital with brain and eye anomalies), type A1 (OMIM:236670)
- DYNC2I1 (dynein 2 intermediate chain 1): Short rib-polydactyly syndrome, Verma-Naumoff type (ORPHA:93271, occasional)
- TBXT (T-box transcription factor T): sacral agenesis-abnormal ossification of the vertebral bodies-persistent notochordal canal syndrome (OMIM:615709, 1/3)
- HSPA9 (heat shock protein family A (Hsp70) member 9): even-plus syndrome (OMIM:616854, 2/3)
- KDM6A (lysine demethylase 6A): Kabuki syndrome 1 (OMIM:147920, 1/6)
- JMJD1C (jumonji domain containing 1C): 22q11.2 deletion syndrome (ORPHA:567, occasional)
- LONP1 (lon peptidase 1, mitochondrial): CODAS syndrome (OMIM:600373, 3/12)
- HIRA (histone cell cycle regulator): 22q11.2 deletion syndrome (ORPHA:567, occasional)
- SCAF4 (SR-related CTD associated factor 4): Fliedner-Zweier syndrome (OMIM:620511, 1/7)
- WDR35 (WD repeat domain 35): Short rib-polydactyly syndrome, Verma-Naumoff type (ORPHA:93271, occasional)
- ERCC4 (ERCC excision repair 4, endonuclease catalytic subunit): Fanconi anemia (ORPHA:84, occasional)
- TNRC6B (trinucleotide repeat containing adaptor 6B): global developmental delay with speech and behavioral abnormalities (OMIM:619243, 1/17)
- FGFR2 (fibroblast growth factor receptor 2): Pfeiffer syndrome type 3 (ORPHA:93260, occasional); Pfeiffer syndrome type 2 (ORPHA:93259, occasional)
- PALB2 (partner and localizer of BRCA2): Fanconi anemia (ORPHA:84, occasional); Fanconi anemia complementation group N (OMIM:610832, 2/8)
- MKKS (MKKS centrosomal shuttling protein): McKusick-Kaufman syndrome (OMIM:236700); McKusick-Kaufman syndrome (ORPHA:2473, occasional)
- EPCAM (epithelial cell adhesion molecule): Congenital tufting enteropathy (ORPHA:92050, very rare)
- ZIC3 (Zic family zinc finger 3): heterotaxy, visceral, 1, X-linked (OMIM:306955, 1/2); VACTERL association, X-linked, with or without hydrocephalus (OMIM:314390, 1/1)
- TBX3 (T-box transcription factor 3): Ulnar-mammary syndrome (ORPHA:3138, occasional); ulnar-mammary syndrome (OMIM:181450)
- EBF3 (EBF transcription factor 3): Distal deletion 10q syndrome (ORPHA:96148, very rare)
- LRRC8C (leucine rich repeat containing 8 VRAC subunit C): telangiectasia, impaired intellectual development, microcephaly, metaphyseal dysplasia, eye abnormalities, and short stature (OMIM:621056, 1/2)
- BRCA2 (BRCA2 DNA repair associated): Fanconi anemia (ORPHA:84, occasional); Fanconi anemia complementation group D1 (OMIM:605724, 2/7)
- DPYSL5 (dihydropyrimidinase like 5): 3C syndrome (ORPHA:7, occasional)
- HOXD13 (homeobox D13): VACTERL/VATER association (ORPHA:887, very frequent)

Genes in whose patients this phenotype was looked for and not seen (1):
- GLI3 : Greig cephalopolysyndactyly syndrome (OMIM:175700, 0/51); polydactyly, postaxial, type A1 (OMIM:174200, 0/10)
